Disease: craniosynostosis 6
Species: Caenorhabditis elegans
Database: Alliance of Genome Resources disease annotations
Description: A craniosynostosis that has material basis in heterozygous mutation in the ZIC1 gene on chromosome 3q24.
Identifier: DOID:0061008
Synonyms: CRS6
Parent terms: is a autosomal dominant disease; is a craniosynostosis
Evidence codes: IEA electronic annotation

Associated genes (1):
- ref-2 (Zinc finger transcription factor ref-2): implicated via orthology, IEA based on ZIC1 (Hsa)
